Organism: Bos taurus
Source: Gene Ontology annotations
Aspect: cellular component
Evidence codes: IBA biological aspect of ancestor; IEA electronic annotation; ISS sequence or structural similarity

Genes annotated directly (7):
- GTF2A1L: part of, IBA
- TAF13 (TATA-box binding protein associated factor 13): part of, IBA
- TAF5 (TATA-box binding protein associated factor 5): part of, IBA; IEA
- TAF7 (TATA-box binding protein associated factor 7): part of, IEA; ISS; IBA
- TAF8 (TATA-box binding protein associated factor 8): part of, IEA; ISS; IBA
- TAF9 (TATA-box binding protein associated factor 9): part of, IBA; IEA
- TBP (TATA-box binding protein): part of, ISS

Genes annotated directly: part of, IEA (13):
GTF2A2 LOC101906592 TAF11 TAF6 GTF2A1 TAF1 GTF2F1 ERCC3 GTF2E2 TAF6L LOC112442960 GTF2H5 TAF7L

Genes annotated directly: part of, IEA; IBA (5):
- TAF3 (TATA-box binding protein associated factor 3)
- TAF12 (TATA-box binding protein associated factor 12)
- TAF4 (TATA-box binding protein associated factor 4)
- TAF2 (TATA-box binding protein associated factor 2)
- TAF4B (TATA-box binding protein associated factor 4b)

GO term: transcription factor TFIID complex
A complex composed of TATA binding protein (TBP) and TBP associated factors (TAFs); the total mass is typically about 800 kDa. Most of the TAFs are conserved across species. In TATA-containing promoters for RNA polymerase II (Pol II), TFIID is believed to recognize at least two distinct elements, the TATA element and a downstream promoter element. TFIID is also involved in recognition of TATA-less Pol II promoters. Binding of TFIID to DNA is necessary but not sufficient for transcription initiation from most RNA polymerase II promoters.
Identifier: GO:0005669
Parent terms: is a RNA polymerase II transcription regulator complex; part of RNA polymerase II, holoenzyme
